Organism: Mus musculus
Source: Alliance of Genome Resources disease annotations
Evidence codes: IEA electronic annotation

Associated genes (6):
- Hgf (hepatocyte growth factor): implicated via orthology, IEA based on HGF (Hsa)
- Icam1 (intercellular adhesion molecule 1): marker via orthology, IEA based on ICAM1 (Hsa)
- Il13 (interleukin 13): marker via orthology, IEA based on IL13 (Hsa)
- Mmp1a (matrix metallopeptidase 1a (interstitial collagenase)): implicated via orthology, IEA based on MMP1 (Hsa)
- Mmp1b (matrix metallopeptidase 1b (interstitial collagenase)): implicated via orthology, IEA based on MMP1 (Hsa)
- Tgfb1 (transforming growth factor, beta 1): marker via orthology, IEA based on TGFB1 (Hsa)

Further genes annotated to more specific terms (1):
- Stat4 (signal transducer and activator of transcription 4)

Disease: localized scleroderma
A term used to describe a variety of localized asymmetrical SKIN thickening that is similar to those of SYSTEMIC SCLERODERMA but without the disease features in the multiple internal organs and BLOOD VESSELS. Lesions may be characterized as patches or plaques (morphea), bands (linear), or nodules.
Identifier: DOID:8472
Synonyms: circumscribed or localised scleroderma; circumscribed or localized scleroderma; Circumscribed Scleroderma; Frontal Linear Scleroderma en Coup de Sabre; Linear Scleroderma; localised morphea
Parent terms: is a skin disease; is a scleroderma
Child terms with annotated genes: disabling pansclerotic morphea (1)
